Gene set: centrosome cycle (GO:0007098)
Species: Drosophila melanogaster
Database: FlyEnrichr library GO Biological Process GeneRIF Predicted zscore
Set type: genes predicted for the term from their co-expression with genes already linked to it

Genes (32):
- Acf (ATP-dependent chromatin assembly factor large subunit)
- ADD1 (ADD domain-containing protein 1)
- ago (archipelago)
- ana1 (anastral spindle 1)
- asl (asterless)
- Blm (Bloom syndrome helicase)
- BubR1 (Bub1-related kinase)
- Cap-D2 (CAP-D2 condensin subunit)
- Cenp-C (Centromeric protein-C)
- Chro (Chromator)
- CoRest (CoRest)
- Cp190 (Centrosomal protein 190kD)
- dup (double parked)
- FLASH (FLICE-associated huge protein)
- Gem3 (Gemin 3)
- Hmr (Hybrid male rescue)
- Incenp (Inner centromere protein)
- Ino80 (INO80 complex subunit)
- Klp67A (Kinesin-like protein at 67A)
- Mgtor (Megator)
- mu2 (mutator 2)
- mud (mushroom body defect)
- nito (spenito)
- Nup153 (Nucleoporin 153kD)
- Nup358 (Nucleoporin 358kD)
- pbl (pebble)
- polo (polo)
- polybromo (polybromo)
- rig (rigor mortis)
- Sas-4 (Spindle assembly abnormal 4)
- stwl (stonewall)
- Top2 (Topoisomerase 2)
